decreased CD8-positive, alpha-beta memory T cell proliferation
Mus musculus, Mouse Genome Informatics, Mammalian Phenotype annotations of single-gene genotypes

reduction in the ability of the a CD8-positive, alpha-beta T cell with memory phenotype indicated by being CD45RO and CD127-positive, or also described as being CD25-negative, CD44-high, and CD122- high, to undergo expansion by cell division

Identifier: MP:0011823
Synonyms: reduced CD8-positive, alpha-beta memory T cell proliferation
Parent terms: is a decreased cell proliferation; is a abnormal CD8-positive, alpha-beta memory T cell proliferation

Genes whose perturbation gives this phenotype (1):
- Clec1a (C-type lectin domain family 1, member a): Clec1a<tm1Yiw>/Clec1a<tm1Yiw> PMID:35135958
